Organism: Homo sapiens
Source: DIANA-TarBase v9

Targets supported by HITS-CLIP (11):
IER3IP1, RICTOR, PITHD1, YIPF5, AP3S1, MAT2A, GORASP2, ARHGAP20, PPP6R3, TTC17, NME1

microRNA: hsa-miR-519d-5p
